increased protein localization to chromatin at tRNA genes
Schizosaccharomyces pombe, PomBase single-locus phenotype annotations

A cell phenotype observed in the vegetative growth phase of the life cycle in which the localization of a protein to chromatin at tRNA genes is increased.

Identifier: FYPO:0004033
Synonyms: increased protein localisation to chromatin at tRNA genes; increased protein localization to chromatin at transfer RNA genes; increased protein localization to chromatin at tRNA genes during vegetative growth
Parent terms: is a increased protein localization to chromatin during vegetative growth
Child terms with annotated genes: increased protein localization to chromatin at 3' end of tRNA genes (1)

Genes whose perturbation gives this phenotype (2):
- rnh1 (ribonuclease H Rnh1): rnh1-D129N (amino_acid_mutation, Not assayed or wild type, Chromatin immunoprecipitation experiment) PMID:25392932
- sen1 (helicase Sen1): sen1delta (deletion, transcript expression level) PMID:31294478; sen1delta (deletion, Chromatin immunoprecipitation experiment) PMID:25392932
